Organism: Nakaseomyces glabratus CBS 138
Source: Gene Ontology annotations
Aspect: molecular function
Evidence codes: IEA electronic annotation

Genes annotated directly (2):
- CAGL0D03432g: contributes to, IEA
- CAGL0J03146g: contributes to, IEA

GO term: CDP reductase activity
Catalysis of the reaction: dCDP + thioredoxin disulfide + H2O = CDP + thioredoxin.
Identifier: GO:0051063
Parent terms: is a ribonucleoside-diphosphate reductase activity, thioredoxin disulfide as acceptor
